Organism: Homo sapiens
Source: ChEA3 tissue library, endocrine glands
Content: genes co-expressed with the factor in samples of this tissue

Co-expressed genes (300):
CA12, AHNAK2, GPC6, COL11A1, PRUNE2, TDO2, H3C8, VCAN, GALNT5, NIPA2P1, PCDH7, SEMA3A, MAGEB16, FAM216B, TDRD15, SBF1P1, PTPRZ1, MMP14, MC4R, RP11-598P20.3, P4HA1, SAMD9, H2BC13, R3HDM2P1, RP11-861L17.2,
RP11-795H16.2, SEC23A, TOPORSLP, RP1, IGSF3, TNIK, SOD2P1, TMEM196, DPY19L1, CCDC102B, EDEM3, TRPA1, FAP, NRP1, GPC4, H1-1, AGK, KAZALD1, RP11-449H3.2, EEIG2, SERPINB3, H2AC13, ARF6, PCNPP3, FANCM,
BAALC, HLTF, SPATS1, CALU, DCBLD2, PSD3, LGR4, CDK6, HPS3, FAT1, H2BC4, GNAT3, CCDC14, RFX8, RP11-395C17.1, KNTC1, CPD, KRT75, ZMYM1, H2BC9, KRT12, DAQB-331I12.15, H3C2, DCAF8L1, CHPF2,
PON2, H3C7, AP000295.9, SLC25A40, RP11-341D18.5, TSPAN8, HIP1, GPR151, NDC1, RP11-339A11.1, PI15, ROS1, MAN2A1, NT5E, PDP1, IBSP, RP11-81B10.2, SMARCAD1, EDIL3, SLC39A9, ERO1A, RP11-301G19.2, NONO, COPG1, ITGA5,
ACSL4, NUP205, SERPINH1, PRORP, HAPLN1, PGK1, H3C3, EXOC5, NRP2, B4GALT5, PCSK1, ENPP2, GPR15, PTGFR, CSRNP3, SLC35D1, GAPDH, BNIP3P10, FKBP10, LPCAT1, ASPH, H2BC17, RP11-356I18.1, RIMBP3C, LIPF,
RAP2A, TTK, IL5, UBE3C, MANBA, ETV5, ACACA, LMAN1, EPPIN-WFDC6, ATP8B2, RGS4, ANKIB1, BNIP3P8, SPIRE1, KB-226F1.4, RP11-68D16.1, RP11-93M12.1, LMNB1, RP11-68D16.2, GPR180, BP-2171C21.6, RP11-325K19.6, SYT1, RP11-550I15.1, LAMA4,
PCDHB8, LAMB1, AC139103.1, PDE1C, OTOGL, OR8D1, XPO1, UBA6, VCAM1, AC064850.4, AC010091.1, TCAF1, MUSK, RP11-475E11.2, RP4-800G7.3, EXOC4, RPRD1A, PCDHGB9P, GALNT7, PTGFRN, ZDHHC20, MARCKS, MORF4L2, RP11-405P11.1, SULT1C3,
TNPO1, ZBTB38, MAGEA4, ATP2B1, RP1-224A6.8, RHOBTB3, RP11-403E24.1, EYA4, INTS6P1, C5orf15, PKMP2, SUSD4, IL13RA1, MYLKP1, MID1IP1, PMS2P11, TNC, KDELR2, EML4, KATNBL1P3, H2AC14, CHSY1, TRIB2, ASNSP1, CAPZA1,
RP11-831F12.3, VN1R42P, SLC39A10, MANEA, FKBP7, CDH9, ITGB5, PPFIA4, RPN1, DLGAP5, LMBR1, SNX14, RDM1, SCN2A, PAICSP5, BPIFB4, PRR5L, TRIM24, HACD3, SURF4, MIS18BP1, PNPT1P2, TXLNA, ACLY, PCDH20,
CRYBG1, RPSAP13, ASIC5, DEPDC1, FIGNL1, AC012497.2, SPTLC2, RP11-252I14.2, LIMK1, H2BP1, FAM3C, GPSM2, ZNF189, MAK16, OBP2A, MDFIC, ASCC3, AK5, TRAPPC11, POLQ, MINPP1, H2AC7, BPNT2, XXBAC-B562F10.11, CLDN20,
XPR1, EDEM2, RAD23B, RP13-210D15.8, CTSL, PLXDC2, NEFL, MET, PCDH10, PHB1P15, DST, LRP12, TENT5A, WFDC13, LBP, RP11-51L5.5, FGF14, TOMM70, TRIM9, CEP295, CIT, HMCN1, NBAS, SNX18P10, CD24P4,
FIBIN, TGFBR1, H2AC16, MTMR9, CASD1, CFL1P3, PADI3, LAMC1, SOBP, YWHAQ, RP11-253M7.3, POFUT4, SLC30A1, CTAGE14P, PURB, SKIC3, MDGA2, MTOR, H2BC5, IMPDH2, SEMA3E, HNRNPA1P29, RP11-75A9.3, SIPA1L2, ICMT

Transcription factor: ETV1 (ETS variant transcription factor 1)
